Organism: Homo sapiens
Source: Gene Ontology annotations
Aspect: biological process
Evidence codes: IEA electronic annotation

Genes annotated directly (2):
- DDIT3 (DNA damage inducible transcript 3): involved in, IEA
- PRNP (prion protein (Kanno blood group)): involved in, IEA

GO term: vascular associated smooth muscle cell proliferation
The multiplication or reproduction of vascular smooth muscle cells, resulting in the expansion of a cell population. A vascular smooth muscle cell is a non-striated, elongated, spindle-shaped cell found lining the blood vessels.
Identifier: GO:1990874
Synonyms: vascular smooth muscle cell proliferation; VSMC proliferation
Parent terms: is a smooth muscle cell proliferation
